# NKX2-1

Organism: Mus musculus
Source: Enrichr library JASPAR PWM Mouse 2025
Set type: genes with a predicted binding motif of a transcription factor near the promoter
Resource: https://jaspar.elixir.no/

Genes (2165):
Or2f2, Nrg4, Mrpl30, Or1d2, Bnip1, Zfp639, Syp, CEACAM21, Gbp6, Rev1, ZNF483, Nr0b2, Mtmr10, Tmem44, Sdr39u1, Bhmt, Pla2g2f, Fbln5, Daglb, Tmem126a, Faap24, Eif3i, Ppp6r2, Ccdc86, Faxdc2,
Zdhhc18, Il18, Triml1, Ptges, Ankrd13a, Nagk, PWWP4, Apobr, Capza3, Pdzrn3, Prl, Hace1, Ermard, CYP4F8, Blm, Cenpf, Ndc1, Rrp1b, Lrrtm4, Soat1, ZNF747, Igsf10, Or1n2, Sycp3, Spaca9,
Krt25, Or4d6, Sult1e1, St3gal4, Trappc5, Plcz1, Calcoco2, Ctsd, Dxo, Megf11, Tlr7, Bdh2, Bhlha15, Cdc14a, Tstd1, Rlig1, Robo2, Pycr3, Acp3, Taf13, Tceal1, OR7A17, Tjp3, Clec2d, Gal3st3,
Ube2g1, Sigirr, Orai2, Hdac8, Fsbp, Rtkn2, Myh10, Padi4, Fam20a, Rbm8a, Ces1g, Llgl1, Pde4c, Coa4, Dennd4a, Ccdc88b, Gpr3, Msgn1, Or5b12, Vps35l, Unc93b1, Ercc5, Bag2, Tox4, Zfp212,
SLFN11, Adissp, Lamp5, Acot11, Pmaip1, Socs5, Svep1, B3gnt5, Zc3h13, Rnase4, Gldc, Tlr1, Cirsr, Il6ra, Bltp3b, Foxe1, Ptpmt1, Apol7a, Obp2b, Pjvk, Styx, Bnipl, Prpf6, Tbx21, Cdk14,
Ctnna1, Dkk4, Metap2, Erp29, Mgat4c, Intu, Wdcp, Creb5, Efcab12, Scaper, Gpr87, Lratd1, Bgn, Cuta, Insl5, Hip1, Pard6a, Zmym6, Or5m3, Gpr143, Tmem107, Krt20, Treml1, Klk10, Fgf13,
Cldn17, Cd83, Nrros, Nras, Tmem255b, Crppa, Bche, Slc4a11, Cwh43, Ten1, Xirp2, Kcnip3, Mtus1, Rfc3, Sumf2, Trappc6b, Pcdha10, Ism1, Tmem151a, Mc5r, Pdha2, Slc26a5, Or10a2, Ciita, RNF113A,
Hand2, Esr2, Klk13, St8sia6, Ddx5, Ttc29, Dscam, Ube2q1, Epb41l3, Cbfa2t2, Gabrb1, Tlcd3b, P2ry10, Kcnk18, Clec2l, Iftap, Crhbp, Sfxn4, Lrr1, Rab43, Cldn9, Tkt, OR2T8, Marcol, M1ap,
Hcrtr1, Gigyf2, Tnfrsf12a, Ociad2, Eddm13, Fosl1, Kyat3, Lats2, Tmem186, Bcl3, TNFRSF10D, Tsc22d3, Armcx3, Cyth3, Kif20b, Xrn2, Shb, Gpx1, Meox2, Tnfaip8l1, Mogat2, H3c13, Crybb2, Cntln, Kdm5b,
Polr1d, Rab24, Rag1, Smim22, Dnhd1, Matn2, Prkag2, Stx18, Aen, Cnn2, Glipr1l1, Fgf15, Nyx, Rplp1, Tmx1, Klhl41, TAS2R10, Eif5b, Prcc, Ace, Spmip5, Btg4, Marchf8, Psme2, Cd69,
Slc36a2, Rplp2, Pigh, VN1R5, H2ac1, Amdhd2, Tm6sf1, Raet1e, Dnaaf11, Mageb6-ps, Gins3, ZNF77, Cdkn2b, Nkiras2, Lrrc52, Taf6l, Ice2, Lck, BTN3A1, Pex10, Cabcoco1, Tmem100, Dmtf1, TGIF2LY, Kctd18,
Ets2, Krt5, Or2i1, Sspn, Polr2l, CYP4F12, Oxa1l, Sstr5, Calhm4, Sdsl, Tmem138, Atp6v1c1, Tmem270, Rassf10, Smug1, Pi4ka, Psme3ip1, Rpn1, Elmod1, Sepsecs, Pcdhb15, Gucy2c, Txndc9, Gdpd2, Rpl29,
Carmil2, PPP1R2B, Epgn, Dgcr8, Zfp879, Pkn2, Hdac9, Cnot12, Havcr1, Tmem271rt, Gnmt, Ercc4, Nkx6-3, Snta1, Ptprc, Rad9a, Sdr9c7, Crisp3, FAM236B, Mstn, Aif1l, Apod, Vps33a, Slc37a4, Wdr82,
Gtf2e1, Spsb3, Bbox1, CYP2F1, Guca1b, Ptprt, OR8G5, Strbp, Bloc1s3, Stat2, Zdhhc1, Coq5, Gper1, Lrp1b, Vstm5, Jam2, Xkr9, Pkd2l2, Pstpip1, Gabrq, Gjc3, Or2k2, Pbxip1, Lcn6, Arhgef2,
Stmp1, Ric1, Entrep1, Nlrp1a, Fyn, Ubp1, Or5d18, Asb16, Stk4, Npl, Terf2, Copz2, Rccd1, Pstk, SPINK9, Xpo7, Rhpn2, Ppp1r3c, Ano2, Ugt3a2, Cd164, Gp1ba, Tmem106b, Dnai1, SPDYE21,
Cbln1, Tmt1b, Traf6, Minar1, Lhfpl3, Pitrm1, Msl3, Ecd, Kcnk13, Synpo2, Tspan31, Parp6, Pcdhb4, Or11h6, Mylk4, Metap1, Tbx22, Acd, Pcdh10, Ifit1bl2, Fbxl16, Uri1, Catsperh, Xrcc4, Cops3,
Rims2, Msi1, Smim10l3, Phf11, Il17f, Ifit3, Uchl3, Melk, Or52r1, Aldh2, Arsi, Gltpd2, Tnr, Znrf1, Hmces, Myf5, Cd38, Tbx2, Cd1d1, Cyp11a1, Gdap1l1, Fam227a, RNASET2, Hsd11b1, Marchf5,
Exoc3l, H2al3, LOC107987479, Gps2, Mbnl3, Aldh8a1, Srarp, Or51i2, Cox8c, Strn4, Plpbp, Btbd9, Slc38a10, Pold4, Pcdhga10, Crkl, Cxcr3, Cfh, GNG5B, Ly86, Ubl4a, Zfp830, S100a13, Cetn3, Rufy1,
Dmap1, Cacna1c, B4galnt3, Btc, Anxa3, Cenpi, Actr8, Actr5, Mapda, Orm2, Fzr1, Or8a1, Slc35b1, Lnpk, Lin9, Acsl6, Mmrn1, Rac2, Kbtbd4, Mpp2, LILRB5, Gpd2, Fam220a, Hs2st1, Stat4,
Prodh2, Or51f1, Erich5, Ctsb, Ext2, ZNF444, Mtm1, Fam240b, Pdcd4, Surf2, Nol6, Commd7, Pde4d, Tssk2, Tgm3, CYP3A5, Paics, Or8d1, Tmem266, Spata6l, Gdnf, Senp8, OR4C46, Rpl10l, Spint4,
Aldh6a1, KRT6C, Nrde2, Fbxo4, Exosc10, Pcdhb5, Myzap, Dmwd, Cd300lf, Trp53rkb, Samd15, Lsmem2, FAM9B, Ccdc24, Fktn, Cyp2u1, Pheta2, Armc5, Csf2rb, F13b, Whr1, OR2T5, Myom1, Cpa4, Ccdc167,
Or2w1, Ndufc2, Mapkap1, Arl9, Hmgxb3, Eef1b2, Lrrc23, Pcdha4, Capn3, Kmt5c, Dpp10, Krtap5-2, ZNF282, Usp2, Meis1, Dock2, Usp1, Zp2, Pbk, Angel1, Sult4a1, Lin52, Avpr2, Ppp4r3b, Ndufs1,
Rasl10b, Prkag1, Ndrg3, Smim24, Ccdc9, Ear3, Hoxc10, Serpine2, Ankrd31, Hus1b, Arhgap15, Exog, Ppdpf, Prnp, Sphkap, CYP2J2, Slc24a3, Ptrh1, Uqcrh, Pgm2, Baz1b, Trim43b, Enpp6, Golt1a, Ano1,
Naa15, Hhatl, Tpcn2, Ms4a1, Zdbf2, Shpk, Smarca1, Hpgds, Rbm15b, Gde1, Uggt1, Tsbp1, Slc43a2, Eif3j1, Gjb6, Bik, Rab42, Cntn1, B3gat2, Adh7, Dpep2, Ahcy, SSX4B, Hdhd5, Cenpw,
Agpat4, Dnah3, SLCO1A2, Tmprss4, Pnpla8, Elk4, Trit1, Aoc1, Dao, Fam111a, Smtnl1, Ppp1r11, Cs, Gjd2, Ubap1l, Kif14, KIR2DL4, Wbp2, Xylt2, Slc51b, Cxcr1, Eps8l3, Potefam1, Ccr2, Tinagl1, Nanos3,
Krt85, CLDN34, CYP4F2, Kdm4a, Ptch2, Tmem116, Crat, OR2AP1, Kdelr3, B3gat3, Ppp1r14c, Tceanc, Hsd3b1, Vrtn, Cntn6, Phc2, Cmss1, Tomm6, Ldhal6b, Nsmce4a, Vsig10l2, Foxl2, Cd79a, Cd164l2, Cnot10,
Dhrs9, Tmx3, Or2y1, Ubqlnl, Pex19, Nck1, Slc35e4, Wdr6, Osbpl2, Cers3, SERPINA3, Rph3al, Rag2, Stpg1, Rprm, TAS2R7, Mthfr, Or10z1, Rabl3, OR5K4, Hook3, Pola1, Gls2, Chrna10, Scrn3,
Slc38a7, Egf, Eif1ax, Oas1b, Cdca2, Entrep3, Ndufa13, SERPINB3, P2ry6, Mmp12, Arpc1a, Psma6, Tlx1, Tspan10, Sft2d1, Lcp2, Ecm1, Dsc3, Gmnn, Sar1a, Wnt7b, Plek, Trappc6a, Ubxn8, Dera,
Atg12, Slc23a3, Mfsd2b, Serinc2, Msantd5, Fras1, Rnasek, Cfdp1, ZNF233, Rora, Icam1, Ubfd1, Ino80d, Mep1b, Cox4i2, Ccdc28b, Clcn6, Ptma, Noto, Ndufa12, Gdi1, Ints1, Gimap8, Zfp385b, Tmed2,
Hr, Klhl11, Tmem220, Tada1, Cfb, Aldh1l2, Slc35h1, Slc22a13, Krt12, Hoga1, Pde6d, Ephx3, Pias2, Bpifb4, Rnf14, Pasd1, Rad21l, Tnfaip2, Cops8, Proc, Magohb, Klrb1, Retnlb, Gsk3b, Qrfpr,
Stat1, Etv3, Lsm3, Zmiz1, Cd80, Nup88, Kdm5d, Bpifb6, Rtl5, Gbp4, Gadd45gip1, Mycbp2, Agtrap, Cdca3, Tgfbi, Lrrc8a, Or4k5, Teddm1a, Dusp29, Trim38, Rpl23, Aspn, H3c7, Pcdhb14, Kng1,
Actl10, Ndufb4, DEFB107A, Shank2, Mss51, INS, Sorbs2, Tmt1a, F9, Prrx1, Acap1, Dand5, Vsig1, Rnf168, Irf7, Ammecr1l, OR14C36, Scimp, Srsf5, ZNF570, Rab10, SETSIP, Eif4g2, Tmem43, Adhfe1,
Fam228a, SLC60A2, Dnpep, DCAF8L1, Cops5, Slc9b2, Snrpc, Elof1, Dpep2nb, Zfyve1, Efcab3, OR8U1, Mgarp, Xtbd1, Crispld2, VN1R4, Dcaf12, Aldh1l1, Ca1, Gbp2, CT45A10, Efcab5, Tbc1d2b, Mrgprx1, Pzp2,
Dvl2, Pappa2, Trarg1, Fjx1, Map6, Abca6, Aff1, Sp9, Selenbp1, Nup50, Fn1, Nup98, Glyatl3, Rcan1, Or8b12, Xpc, Ttc39c, Cdk15, Atp6v1g3, OR5H15, Gucy1a1, Fgfrl1, Rpl36a, Rpl36al, Chpf2, Slc6a5,
Thoc1, Mpv17, Cldn10, Pde12, Pwwp2a, Krt33a, Spop, Or51q1, Hnrnpf, Pon3, Sowaha, Tef, Cibar2, Pcdhga3, Fcer2a, Or56a4, Ahcyl2, Sack1f, Pgap2, Wee1, PRAMEF7, Gas2l2, Slc6a3, Cldn14, Ifna7,
Dnajb12, Secisbp2, Tspan17, Pet117, P2rx1, Lrit2, Slc67a2, Phf20, Tsc22d2, Ola1, Trpm1, Pcnx4, OR14A2, CTAG1B, S100a1, Vps26a, Cage1, Slc6a20b, Fgf14, Scoc, Krtap27-1, Cpt1b, Otoa, Or10w1, Gjb1,
Rnf44, Ptrhd1, Impg2, Tldc2, Selplg, Abcg4, Dnajc22, Ceacam18, Emc4, Abhd10, Cdh9, Mpp3, Or52a5, Cox7a2, Slc49a3, Lrp2, Cd209a, Pcsk9, Phlpp2, Rap1gap, Tbc1d2, Oip5, Prrx2, Selenop, Ccdc39,
Asxl2, Pdpk1, Il18bp, Ankle1, Hook2, Slc6a11, Zc3h14, Morn3, Fmr1nb, Cwc22, Mcm7, Reep1, Ap1m1, Fam219a, Snx8, Emc9, Inip, OR11L1, Spata19, Enthd1, TAS2R1, Gpnmb, Otub2, Zpld1, Lhx2,
Ncapg, P2ry14, Rab38, Gtpbp3, Larp1, Arhgap32, Kpna6, Wscd2, Kplce, KRTAP4-5, Phaf1, Qdpr, Nlrc5, Rap1gap2, Gdf2, Atp2c1, Or13g1, REG1B, Rtel1, H13, Lrrc41, Filip1l, Slc35a3, Kcnj2, Cabyr,
Lpar3, CALML5, ZNF429, ZNF780A, Cnksr3, Snca, ZNF839, Hepacam, Tlk2, Nlrx1, Pex11b, Cmc1, Ahsp, Sppl2c, Lrrc39, Magel2, Pum2, Vsnl1, Raver2, Nrg2, Lhfpl7, APOBEC3H, Dgcr2, Tango6, TCL1B,
Lap3, Hkdc1, OR7G2, Tnfaip3, KRTAP4-3, Csta1, Rad51ap1, Krt24, Hyal4, Dnmt1, Gria3, Angptl6, Gja5, Vgll3, Zfp414, Kctd16, Pnpla6, Rpl14, Ubap1, Tdg, Or8b3, Rnf213, Abca4, Rsph4a, Oosp1,
Kdm3b, Stox2, Nr1h4, Or2h1, Tssk6, Ccdc68, Col17a1, Bhmt2, Kif2a, Rassf4, ZNF665, Txndc11, Rad51b, Rem1, Gemin7, Adam20, Ccdc54, WASHC2C, Scly, Tchh, Nanog, Cmtm6, Irf6, Nr2c1, Pla2g4c,
Clcn2, Or4f6, Satl1, Srp14, Gstm1, ADH1B, Cd5l, Ube2e3, Dmrta1, Arhgap12, Trim69, SFTPA2, Cpa2, Paxx, Derl1, Disp1, Caly, Rbp3, Aurkaip1, Ubap2l, Snrpb2, Kif13a, D130043K22Rik, TP53TG5, Pigv,
Tbc1d10a, SPATA31F1, H2ac4, Ddx19a, Atg4a, Dpp7, Ankrd29, OR7G1, Unkl, Foxr1, Fbxo43, Or5d3, SERHL2, Gcat, Runx2, Hoxd12, Ikzf3, Zbtb5, Nfam1, Cfap91, Ccdc91, Serpina9, Tcn2, Csnk1g3, Kctd15,
Vsir, Kat14, Tmem273, Or4a47, Cpb2, Ccdc201, Cyb561a3, Lypd6b, Dhdds, Adad2, Xpo4, Ndufs3, Arid4b, Nusap1, Lamtor1, Or10g3, Gng7, OR5P3, Atf7ip, Chchd4, Fancl, Selenof, Drc7, Cluh, Shisal2b,
Cpeb2, Col8a1, Pmm2, Ankrd39, Abhd8, Serpine3, Capza2, Klrc1, Cntnap2, Slc22a5, ATP5MGL, Kdf1, Mgam2-ps, Dr1, DEFB136, Or5m9, Bex4, Spag6, Cbr1, Polr2h, Coasy, Commd8, Gzmb, Coro1c, Cnga4,
Acsm1, Gpkow, Panx3, Zfp647, Mcoln3, Mpp7, Galp, Tspan4, Or1r1, Or1n1, Hc, Cxcl3, Pex11a, Bbc3, Plscr1, Myl10, Ccdc184, Parp14, ZNF606, Slc26a6, Atp6v0b, Rimoc1, Kcnrg, Lingo4, Garin2,
Adar, Prmt3, Cep95, Agtr1a, Bpifa1, Cxcl17, Atcay, Cmc4, LOC112694756, Snx16, Ccer2, Rab3b, Atp11c, Tcf20, Suclg1, Cbx6, Rnase9, Tnfrsf13c, MS4A4E, Rbms3, Kifbp, Degs1, Fancd2, Mtpap, Flrt2,
Alkbh7, Or4b1, Rnf19a, Ksr1, Ptcra, Lratd2, Mcm3, Rbm28, Slc38a1, Vac14, Tmem275, Arl14, Nell1, Rragb, Trim5, Npy2r, ZNF845, Sp140, Elavl2, Gpr61, Rpsa, Prr15, Fam162b, Ccl7, TAS2R13,
LY6S, Mat2a, Tmem167, Fam50b, Ifi211, Emc3, Fpr2, Gk2, Tmbim6, Ccr6, Mtpn, Irak1bp1, Dpep3, Bora, Trpv5, Metrnl, Cracd, Sbk2, Krt15, Gga2, Trim44, Camk2a, Hapln4, Acot1, Ift70b,
KHDC1L, Serpinb9, Atf7, Fkbp6, Garin1a, OR2AJ1, Tmem177, Scnn1a, Ssc4d, Tmem234, Emd, Arhgef1, Madd, Pmp22, Acta2, Nxf2, Pip5k1a, Dsg1a, Zan, Rbm38, Actg2, Cby1, Cln8, Necab1, Dapl1,
Plin2, Nmi, Cimap2, Prkg2, Pbx4, NPY4R2, Grhl2, Rbck1, Cd200r1, Prss2, Surf1, Shmt1, Asb6, Hacd3, Fbf1, Nhlh2, Cd2ap, Aipl1, Coprs, Farsa, Brsk1, Usf1, Greb1l, CYP21A2, Unc119,
Klk1, Dock1, Pfkfb2, Tsen34, Ca2, Rnf151, Arhgef26, Epsti1, Sntn, Nol10, KRTAP10-11, Chia1, Nbas, Fgr, Zmat2, Yjefn3, Plpp2, Fam110c, Spon2, St8sia3, Ubn1, Ccdc33, Vma22, Spag17, Stx17,
En2, Trpa1, Prkd2, Il2rg, Hcfc1r1, Csf2, Allc, Clrn3, Tbc1d9, Or4c15, Dhx8, Irgq, Ncoa4, Or9i1, Atg2b, Zbtb8b, Dlc1, Zdhhc16, Coq7, Xdh, Dtd2, Map4k1, Map3k20, Cnot6l, HCAR3,
Cpsf4, St6gal2, Adgrd1, Aadacl4, Vipr2, Psmc3, Clu, Pdzrn4, Tceal6, Specc1, Rbbp8, Chchd6, Ttf2, Ccdc178, Lamp1, MORC2, Zmynd8, Igf2r, SLCO1B1, Pabpc1l2b, Or4e1, Rab17, Atp6ap1, Bglap, Zxdc,
Tgoln2, Magea10, Cxcl10, Tcf7l2, Cdk6, Mospd2, Sdhaf4, Zscan18, Svs3a, Slc25a44, Thumpd1, Arpc1b, Kcng2, Brcc3, Smad6, CCL23, Gja4, Adm, Lrrc8b, Aimp1, Spdya, Krtap4-1, Ppip5k1, Or10ad1, Bsn,
Tmc5, Lpgat1, TRIM6-TRIM34, Jrk, Ythdc2, Gabarap, Ido1, RASA4B, Atp6v1d, Cpeb3, Ap1m2, Tmeff2, Stk32c, Pgrmc2, Gpr141, Zfp207, Fam237b, PRR23B, Ddx56, Mul1, Ube2d3, Sdhb, Ubash3a, Arhgap9, Ppp2r2b,
Fasn, Oca2, Slc25a19, Tctn2, Eif4ebp1, Smc1a, Get3, OR1A2, Ppy, Or9g4, SERPINA1, Nmur2, Usp32, Acr, Fcna, Mocos, Jpt2, Coro1a, Ralgds, Gsdmd, Paip2, Akap6, Pcdhga8, Hnrnph2, Scn2a,
Adam15, Isca1, Htr3b, Mfsd1, CLEC4C, Mrpl52, Ptprb, Gapt, Extl1, Acss2, Pip4p1, Rragd, Odf2l, Dennd10, GYPE, Nlrp3, SRRM5, Tdrp, Amph, Pdcd6, Phb1, Nr5a1, Or11h4, Papss2, Prima1,
Bpifb1, Ppef1, Cbln4, Grk1, Enpep, Il5, Ccdc14, Thoc5, Tubgcp6, Dmd, Clta, Zbtb32, Spindoc, Itgb4, Nutm1, Rnf144b, SLCO6A1, Anxa7, Rpf2, Popdc3, SGO2, Prkar1a, Sgk3, Zc3h3, Eloc,
Or2b6, Cldn3, Sult2a1, Il36b, Stac, Polr2g, Rbp7, Eif3k, Napepld, Slc7a3, SLC22A9, Taf8, Slc15a4, Dnase1l3, Lrcol1, Unc50, Plscr5, Nfatc1, Tex19.1, Add3, Ubxn1, Or5b3, MS4A6A, Tbce, Pmpcb, Or4c11,
Flvcr1, Hsp90aa1, Tmed8, Edil3, Or4k15, Fhip1b, Tex10, Rpl37a, Ctxnd2, Nfe2, Wnt8b, OR4A16, H2bc1, Nudt19, Mlph, Gbe1, Vwa5a, Mei4, Nubp2, Bdh1, Luzp2, Txnl4a, Tbc1d14, Rhbdl2, Wdr11,
Il17b, Kcne3, Ears2, Alpk2, Hspb8, Slc25a32, Kpna7, Acot9, ZNF561, Dnajc4, Mrap2, RSPH3, Prmt2, Or6s1, Vsx2, Gipc1, Sstr1, Parl, DEFB132, Lrrc15, Efemp1, Ctsh, Ugt1a7c, Ggt5, Rnpepl1,
Frmpd3, Lama2, ZNF892, Lalba, Ank1, Pdzd2, Aaas, A3galt2, Trmt11, Rchy1, Becn1, Spns1, Lgals12, Samsn1, Acbd7, Ccdc186, Mzt1, Actl6a, Gpr33, Morn2, Stac3, Veph1, Usp37, Pgap1, Nrsn1,
Mefv, H4C15, Espnl, Catsper1, Il1rl1, Lmnb2, TAS2R14, Rnf7, Exoc5, Ptcd1, Oxsm, Cyp27a1, Iffo2, Ncaph, Mtfr1, Naa40, Cep89, Prpf18, Ptpn11, Ccl8, Tmed10, Klk4, Bcl2a1a, Nr1i3, Nlrp4e,
Tiprl, Apof, Asdurf, Scn11a, Rnf125, Gns, Dmrtb1, Crisp2, Laptm4a, Clec10a, Tcf7, Thrsp, Pwwp3a, DEFB129, Brms1l, Poglut1, Camk4, Dkk2, Tmem97, Igf1, C4a, Ubiad1, Fam167b, Snx2, Ttc16,
Tpo, Brs3, Insc, DNAH7, Slc25a23, Rbm15, Rmc1, Apeh, Foxred1, Kiss1, OR51V1, Tmod4, Cox6a1, Pogz, Or1q1, Or10a3, B2m, Krt10, Nfkb2, Psmd1, Ddx39a, Cdc25c, Acod1, DYNLT2, Glb1l3,
Dusp2, Fdcsp, Ctse, Bmx, Smox, Ube2t, Rttn, Rskr, Apoc4, Samd4, Klk9, Ms4a8a, CES3, Pfdn1, Slc14a1, Itgbl1, Serpinb6a, Phactr3, Bpifb2, Adss2, Otp, Agmo, OR4C16, Rspry1, Lamb1,
Nsd3, Dhx40, Nup205, Cdh19, Orc5, Sptbn4, Fam149b, Hexa, Or5k3, Gpr153, Fam174a, Ang, Ly6d, KRTAP13-3, Or8k3, Dnajc9, Rbm19, Hint1, Ssu72, Epha3, H2bc13, Rbbp6, Prr5l, OR8H3, Sptbn5,
Rhbdd1, Cd3e, Iapp, Garin4, Ribc1, Oser1, Atrip, Adgb, Krtcap3, Zmynd19, Utp23, Kcnd2, Phldb2, Mapkapk3, Vps26c, OR5T3, Slitrk4, Fgfr1op2, Aagab, Npas1, Ndufab1, Cnot9, Abca5, Cd9, Flrt1,
Adamts14, Slc5a7, Dact1, Dpm2, Dnase2a, Slc17a8, Kash5, Rnf43, Ints4, Pcdhb16, Dcdc2b, Zc4h2, Pmel, OR5W2, Gpatch2, Helt, Taf1a, Pepd, Msh2, Zcchc12, Pou2af2, Dapk3, Tnk1, Il10ra, Nme6,
Slc4a9, Cks1b, Bsph1, Armh3, Hectd3, Leprot, Mapre2, Usp5, Qng1, Atp5pd, Krtap26-1, Dnajc2, Defa6, Fam184b, Rpl35, Frat1, Ptpru, Mmp11, Aco1, Nr2c2, Sec14l4, Bphl, Gab3, Nudt16, Or52n2,
Mrpl37, Krtap11-1, Bcas1, Rasa3, Parva, Or56b1, Or8i2, Tbck, Rbm48, S100a6, Ccdc73, Stat6, Adtrp, OR5AC2, SPIN2B, Mal2, Uroc1, Baiap2l1, Or1s2, Dkc1, Tmem131, Glmn, Gkap1, Pex16, Mocs2,
Adrm1, Cspg5, Rnase12, Litaf, Tbx1, Cfap92, Glyr1, Cntf, Mtmr2, Plekhn1, Farp1, Gdpd1, Hmga1, Mroh2a, Wdr93, Lgals3, Srfbp1, Mid1ip1, Myo9a, Col25a1, Coa5, Adora3, Plbd1, Syk, Tspan3, Tmigd3,
Or6b3, Tas2r139, Zcchc7, OR4X2, Sst, Cc2d2b, Or2ag2, Ikzf4, Il22ra1, Kctd9, Pcdh12, Esm1, Kcnmb3, Syt13, Or10d3, Smdt1, Syt6, Slc43a1, Slc9a7, Oc90, Spam1, Or4f17, Slc29a4, Jmjd4, Gm527,
Fgd3, Rps6ka2, Scd1, Slc10a3, Calhm5, Itprid2, Lrig1, Wdr36, Cstb, Havcr2, Lrpprc, Tarm1, Sirpb1a, Phospho2, Wasf2, Sox17, Chchd10, Cct6b, Or5au1, Dleu7, Upp1, Gskip, Cavin2, Fgf21, CMTM2,
ZNF34, Nt5dc3, Tmem215, ZNF724, Tagap, Als2, Faim2, Asxl1, OR5P2, Sppl2a, Zfp512, Hsd17b4, Mrpl13, Evi5, Tbc1d20, Plp2, Kif1c, Rd3l, Srek1ip1, Tmem61, Trim55, Ggt7, Ttr, Rdh16, Slc25a2,
Paip1, Tac4, Dcdc2a, Api5, Myof, Ptpdc1, Tgm4, Cdk19, Jph1, Sack1g, Pi4kb, Serpine1, Tm4sf1, Hgfac, Crtac1, Msrb3, Lrif1, Anapc1, Zswim1, Wdfy4, Atg10, Drc3, Dffa, Uty, Rpain,
Gja3, Gabrp, Mapk9, Tmem204, Asb11, Tbpl2, Ppih, Nadk, Ly6g6f, Vps16, Trmt61a, Slc17a3, Prdm2, Egln3, Zfand4, Galntl6, Tmem19, Dctd, OPN1MW3, Cetn1, Krt8, Nat8, Rsrp1, LYZL2, Tas2r146-ps1,
Exosc1, Necap1, Il11ra1, Slamf1, Rab23, Pfkm, Tcaf2, Abca9, Cldnd1, Tspan32, MZT2B, Mob2, Zfp341, Dcn, Naga, Tmed6, Cep112, Traf4, Eef1g, Egfr, Arhgef18, Nif3l1, Calhm1, Dazap2, CES2,
Gnb5, Mettl22, Cars2, Tmem79, OR10AG1, Tomt, Atf3, Slc6a19, Riok1, Ap2a1, Plekha8, OR10H2, Slc2a9, Fgf23, Riok2, Psmc2, Jkamp, Npb, Map3k21, Jmjd7, Oprm1, Htra1, Acox1, Inca1, Champ1,
S100a9, Tm7sf3, Pgr, N4bp2, Gnpda1, Or4n5, Serpinb10, Arf5, Spmip10, Eci2, Lrrc34, Rfx6, Cacng5, Ptafr, Dusp16, Nxf1, Ctxn3, Uba6, Mrps16, Rnaseh2b, Zc3hav1, Ctns, Nifk, Imp4, Pcmtd1,
Rims3, Tbr1, Cnrip1, Bptf, Micall2, Nnt, Mrgbp, Sgcb, Chmp1b, Krt7, H2ab2, OR7E24, Pced1a, Samd8, Sema4b, Letmd1, Prdm8, Has2, HBA2, Spata17, Selenoo, Tlr9, Clrn2, Coq8a, Fshr,
Snx4, Rsl1d1, Ccdc85b, Nt5c3, Alyref, Uxt, Catsper4, Or5an1, Pir, Snrpa, Fbxw20, Muc15, Hyal3, Tyms, Radil, Ost4, Pax5, Rps2, ISY1-RAB43, ZG16B, Aloxe3, Telo2, Htr2b, Cfap210, Bacc1,
Cachd1, OR2AK2, Adam12, Sco2, Nfe2l1, Pim2, Gpr83, Mtmr12, Kcnk2, Prkcsh, Wfdc9, Pole4, Scml4, Clec1b, Gpha2, Ppm1b, Ccdc97, Ubqln3, H2bc4, Tmem53, S100a11, Top1mt, Sphk1, Abcb1b, Sp8,
Osgepl1, Rarg, Ano10, Hsd17b8, Ifitm10, Zscan22, Lrtm1, Ilf3, Slc16a13, Grn, Irgm1, Spink7, Nup210l, HLA-DMB, Tpsb2, Itga4, Tom1l2, Jakmip2, Ripply3, Rab4b, Cdh17, Or6c1, Hcls1, Cabp2, Umps,
Stx7, Pla2g5, Pkmyt1, Cyp1a2, Nanos1, RBMY1D, Ccr9, Pef1, Ccdc74a, Zdhhc7, Aadac
